Organism: Homo sapiens
Source: Harmonizome dataset GO Biological Process Annotations 2015
Set type: biological process

Genes (14):
- AKR1C3 (aldo-keto reductase family 1 member C3)
- CBR1 (carbonyl reductase 1)
- HPGD (15-hydroxyprostaglandin dehydrogenase)
- HPGDS (hematopoietic prostaglandin D synthase)
- PRXL2B (peroxiredoxin like 2B)
- PTGDS (prostaglandin D2 synthase)
- PTGES (prostaglandin E synthase)
- PTGES3 (prostaglandin E synthase 3)
- PTGIS (prostaglandin I2 synthase)
- PTGR1 (prostaglandin reductase 1)
- PTGS1 (prostaglandin-endoperoxide synthase 1)
- PTGS2 (prostaglandin-endoperoxide synthase 2)
- SPHK1 (sphingosine kinase 1)
- TBXAS1 (thromboxane A synthase 1)

Gene set: cyclooxygenase pathway
The chemical reactions and pathways by which prostaglandins are formed from arachidonic acid, and in which prostaglandin-endoperoxide synthase (cyclooxygenase) catalyzes the committed step in the conversion of arachidonic acid to the prostaglandin-endoperoxides PGG2 and PGH2. (Gene Ontology, GO_0019371)
Link: http://amigo.geneontology.org/amigo/term/GO:0019371
